Gene set: Skin Carcinoma
Species: Homo sapiens
Database: Enrichr library GeDiPNet 2023
Set type: genes associated with a disease
Resource: http://gedipnet.bicnirrh.res.in/

Genes (42):
AHR, BCL2L12, BRAF, CDKN2A, COL7A1, CRNKL1, CYP21A2, DDB2, ERBB2, ERCC2, ERCC3, ERCC4, ERCC5, GJB2, GJB6, HRAS, IRF3, IRF4, KNSTRN, KRT14, KRT5, LAMA3, LAMB3, LAMC2, LMNA,
LPP, MC1R, MMP1, OCA2, RAC1, RALY, RSPO1, SEC16A, SLC45A2, TERC, TERT, TINF2, TP53, TRPS1, TYR, WHR1, XPC
